Bleeding tendency
Homo sapiens, DisGeNET, all sources

UMLS: C1458140
Class: Pathologic Function

Score 0.3 or more (7):
- PTPN11 (protein tyrosine phosphatase non-receptor type 11)
- ACVRL1 (activin A receptor like type 1)
- COL1A1 (collagen type I alpha 1 chain)
- COL5A1 (collagen type V alpha 1 chain)
- COL5A2 (collagen type V alpha 2 chain)
- ENG (endoglin)
- SMAD4 (SMAD family member 4)

Score 0.1 to 0.3 (64):
ACP2, ARF1, BRAF, F7, F9, F11, FAH, FGA, FGB, FGG, FLI1, FLNA, FYB1, G6PC1, GALT, GATA1, GGCX, ITGB3, JAK2, KRAS, LMAN1, MAP1B, MPI, MPL, NRAS,
PEX12, PIGA, MAP2K1, RAF1, RASA1, RASA2, RIT1, RPS14, RRAS, SMPD1, SOS1, SOS2, AKR1D1, STIM1, THPO, VWF, LZTR1, SLC7A7, FCGR2C, ARFGEF2, MRAS, VPS13A, NEDD4L, SF3B1, KAT6B,
TET2, ERMARD, COG6, ABCG5, ABCG8, VKORC1, HPS3, RFT1, A2ML1, TMTC3, ANO6, F11-AS1, SLFN14, CISD2
